Organism: Mus musculus
Source: MSigDB 2026.2.Mm, Mammalian Phenotype Ontology

Members (23):
- Oca2 (oculocutaneous albinism II)
- Tpcn2 (two pore segment channel 2)
- Hps5 (HPS5, biogenesis of lysosomal organelles complex 2 subunit 2)
- Vsx2 (visual system homeobox 2)
- Rab38 (RAB38, member RAS oncogene family)
- Pax6 (paired box 6)
- Bloc1s6 (biogenesis of lysosomal organelles complex-1, subunit 6, pallidin)
- Hps6 (HPS6, biogenesis of lysosomal organelles complex 2 subunit 3)
- Prkcq (protein kinase C, theta)
- Bloc1s4 (biogenesis of lysosomal organelles complex-1, subunit 4, cappuccino)
- Mitf (melanogenesis associated transcription factor)
- Dtnbp1 (dystrobrevin binding protein 1)
- Lyst (lysosomal trafficking regulator)
- Ap3d1 (adaptor-related protein complex 3, delta 1 subunit)
- Gas1 (growth arrest specific 1)
- Hps1 (HPS1, biogenesis of lysosomal organelles complex 3 subunit 1)
- Slc45a2 (solute carrier family 45, member 2)
- Nf1 (neurofibromin 1)
- Tyr (tyrosinase)
- Tyrp1 (tyrosinase-related protein 1)
- Ap3b1 (adaptor-related protein complex 3, beta 1 subunit)
- Sema4a (sema domain, immunoglobulin domain (Ig), transmembrane domain (TM) and short cytoplasmic domain, (semaphorin) 4A)
- Bloc1s5 (biogenesis of lysosomal organelles complex-1, subunit 5, muted)

Gene list: MP_DECREASED_EYE_PIGMENTATION
the eye has less pigmentation than normal with a possible range of color from dark red, somewhat reduced in pigment, to pink, typical of albinism or ocular albinism
Exact source: MP:0005172
